BL4152 (USP37)
Homo sapiens, Harmonizome dataset NURSA Protein Complexes

Set type: protein complex
Association: protein-protein complex associations by identification of protein in complex recovered using IP-MS
Measurement: protein complex by immuno-precipitation followed by mass spectrometry

Genes (41):
- CAPRIN1 (cell cycle associated protein 1)
- CRBN (cereblon)
- DDX21 (DExD-box helicase 21)
- DSG1 (desmoglein 1)
- EEF1A1 (eukaryotic translation elongation factor 1 alpha 1)
- EIF4A2 (eukaryotic translation initiation factor 4A2)
- ENO2 (enolase 2)
- GET3 (guided entry of tail-anchored proteins factor 3, ATPase)
- GTF2I (general transcription factor IIi)
- HCFC1 (host cell factor C1)
- HSP90AA1 (heat shock protein 90 alpha family class A member 1)
- HSP90AB1 (heat shock protein 90 alpha family class B member 1)
- HSPA1B (heat shock protein family A (Hsp70) member 1B)
- HSPA5 (heat shock protein family A (Hsp70) member 5)
- HSPA6 (heat shock protein family A (Hsp70) member 6)
- HSPA8 (heat shock protein family A (Hsp70) member 8)
- LMNA (lamin A/C)
- MAD1L1 (mitotic arrest deficient 1 like 1)
- MTFR1L (mitochondrial fission regulator 1 like)
- MYG1 (MYG1 exonuclease)
- NUCLEOLIN (nucleolin multifunctional protein)
- PACS1 (phosphofurin acidic cluster sorting protein 1)
- PIK3CA (phosphatidylinositol-4,5-bisphosphate 3-kinase catalytic subunit alpha)
- POLR1A (RNA polymerase I subunit A)
- RBBP7 (RB binding protein 7, chromatin remodeling factor)
- RUVBL2 (RuvB like AAA ATPase 2)
- SCAPER (S-phase cyclin A associated protein in the ER)
- SF3B2 (splicing factor 3b subunit 2)
- SLC46A3 (solute carrier family 46 member 3)
- SMARCC2 (SWI/SNF related BAF chromatin remodeling complex subunit C2)
- TOP2A (DNA topoisomerase II alpha)
- TOP2B (DNA topoisomerase II beta)
- TUBA1C (tubulin alpha 1c)
- TUBA3E (tubulin alpha 3e)
- TUBB (tubulin beta class I)
- TUBB2A (tubulin beta 2A class IIa)
- TUBB4B (tubulin beta 4B class IVb)
- TUBB6 (tubulin beta 6 class V)
- USP37 (ubiquitin specific peptidase 37)
- WDR37 (WD repeat domain 37)
- XRCC6 (X-ray repair cross complementing 6)
